tripeptidyl-peptidase activity
Dictyostelium discoideum, Gene Ontology annotations

Catalysis of the release of an N-terminal tripeptide from a polypeptide.

Identifier: GO:0008240
Parent terms: is a serine-type exopeptidase activity
Aspect: molecular function
Evidence codes: IBA biological aspect of ancestor; IDA direct assay; IMP mutant phenotype; ISS sequence or structural similarity

Genes annotated directly (5):
- DDB_G0283033 (peptidase S8 and S53 domain-containing protein): enables, IBA
- DDB_G0287357 (hypothetical protein): enables, IBA
- DDB_G0290333 (hypothetical protein): enables, IBA
- tpp1 (peptidase S8 and S53 domain-containing protein): enables, IMP PMID:25540127; ISS; IBA
- V4-7 (peptidase S8 and S53 domain-containing protein): enables, IDA PMID:28546289; IBA
